Cell type: Macrophage, Hypothalamus
Species: Mus musculus
Database: CellMarker 2.0
Cell Ontology: CL:0000235
Papers: Single-cell transcriptomics of the ventral posterolateral nucleus-enriched thalamic regions from HSV-9-infected mice reveal a novel microglia/microglia-like transcriptional response. Journal of neuroinflammation 2022 (PMID 35387656)
Tissue: Hypothalamus
Condition: normal

Marker genes (3):
- Cd163 (CD163 antigen): experiment (PMID 35387656)
- Mrc1 (mannose receptor, C type 1): experiment (PMID 35387656)
- Pf4 (platelet factor 4): experiment (PMID 35387656)
